schizophrenia 15
Xenopus laevis, Alliance of Genome Resources disease annotations

A schizophrenia that has material basis in a mutation of the SHANK3 gene on chromosome 22q13.33.

Identifier: DOID:0070091
Synonyms: SCZD15
Parent terms: is a autosomal dominant disease; is a schizophrenia
Evidence codes: IEA electronic annotation

Associated genes (2):
- shank3.L (SH3 and multiple ankyrin repeat domains 3 L homeolog): implicated via orthology, IEA based on SHANK3 (Hsa)
- shank3.S (SH3 and multiple ankyrin repeat domains 3 S homeolog): implicated via orthology, IEA based on SHANK3 (Hsa)
